Organism: Homo sapiens
Source: Human Phenotype Ontology gene annotations

Genes with this phenotype in their diseases (11):
- HJV (hemojuvelin BMP co-receptor): HJV or HAMP-related hemochromatosis (ORPHA:79230, very frequent)
- FTH1 (ferritin heavy chain 1): hemochromatosis type 5 (OMIM:615517, 1/1)
- HFE (homeostatic iron regulator): Symptomatic form of HFE-related hemochromatosis (ORPHA:465508, very frequent)
- PIGA (phosphatidylinositol glycan anchor biosynthesis class A): NEURODEVELOPMENTAL DISORDER WITH EPILEPSY AND HEMOCHROMATOSIS (OMIM:301072, 4/4)
- HAMP (hepcidin antimicrobial peptide): hemochromatosis type 2B (OMIM:613313, 2/2); HJV or HAMP-related hemochromatosis (ORPHA:79230, very frequent)
- PKLR (pyruvate kinase L/R): Hemolytic anemia due to red cell pyruvate kinase deficiency (ORPHA:766, occasional)
- TFR2 (transferrin receptor 2): TFR2-related hemochromatosis (ORPHA:225123, very frequent); hemochromatosis type 3 (OMIM:604250, 7/7)
- STEAP3 (STEAP3 metalloreductase): severe congenital hypochromic anemia with ringed sideroblasts (OMIM:615234, 3/3)
- BMP6 (bone morphogenetic protein 6): Symptomatic form of HFE-related hemochromatosis (ORPHA:465508, very frequent); iron overload, susceptibility to (OMIM:620121, 4/8)
- SLC25A38 (solute carrier family 25 member 38): sideroblastic anemia 2 (OMIM:205950, 9/9)
- SLC40A1 (solute carrier family 40 member 1): hemochromatosis type 4 (OMIM:606069, 3/20)

Phenotype: Elevated transferrin saturation
An above normal level of saturation of serum transferrin with iron.
Identifier: HP:0012463
Parent terms: is a Abnormal transferrin saturation
